GO term: glucan 1,6-alpha-glucosidase activity
Species: Gallus gallus
Database: Gene Ontology annotations
Description: Catalysis of the hydrolysis of (1->6)-alpha-D-glucosidic linkages in (1->6)-alpha-D-glucans and derived oligosaccharides.
Identifier: GO:0043896
Synonyms: glucan-1,6-alpha-glucosidase activity
Parent terms: is a alpha-glucosidase activity
Aspect: molecular function
Evidence codes: IEA electronic annotation

Genes annotated directly (1):
- GAA (alpha glucosidase): enables, IEA
